nephronophthisis 11
Danio rerio, Alliance of Genome Resources disease annotations

A nephronophthisis that has material basis in homozygous or compound heterozygous mutation in the TMEM67 gene on chromosome 8q22.1.

Identifier: DOID:0111118
Synonyms: NPHP11
Parent terms: is a nephronophthisis
Evidence codes: IEA electronic annotation

Associated genes (1):
- tmem67 (transmembrane protein 67): implicated via orthology, IEA based on TMEM67 (Hsa)
